GOBP_RESPONSE_TO_FOLIC_ACID
Mus musculus, MSigDB 2026.2.Mm, GO biological process

response to folic acid

Exact source: GO:0051593

Members (12):
Hspa9 Folr2 Gpx1 Mthfr Nfkbiz Ascl1 Cbs Lrp6 Zfp354a Folr1 Eef2 Bche
